# Cltc

Organism: Mus musculus
Source: miEAA, NPInter mature

microRNAs (13):
mmu-miR-128-3p, mmu-miR-132-3p, mmu-miR-139-3p, mmu-miR-140-3p, mmu-miR-145a-3p, mmu-miR-1956, mmu-miR-212-3p, mmu-miR-27a-3p, mmu-miR-27b-3p, mmu-miR-432, mmu-miR-455-3p, mmu-miR-470-3p, mmu-miR-802-5p
